GO term: regulation of calcineurin-NFAT signaling cascade
Species: Canis lupus familiaris
Database: Gene Ontology annotations
Description: Any process that modulates the frequency, rate or extent of the calcineurin-NFAT signaling cascade.
Identifier: GO:0070884
Synonyms: regulation of calcineurin-NFAT signalling cascade
Parent terms: is a regulation of calcineurin-mediated signaling
Regulates: regulates calcineurin-NFAT signaling cascade
Child terms with annotated genes: negative regulation of calcineurin-NFAT signaling cascade (8); positive regulation of calcineurin-NFAT signaling cascade (9)
Aspect: biological process
Evidence codes: IBA biological aspect of ancestor; IEA electronic annotation

Genes annotated directly (1):
- EFHB (EF-hand domain family member B): involved in, IBA; IEA

Further genes annotated to more specific terms (17):
- ACTN3 (actinin alpha 3)
- ATP2B4 (ATPase plasma membrane Ca2+ transporting 4)
- C10orf71
- CAMTA1 (calmodulin binding transcription activator 1)
- CHERP (calcium homeostasis endoplasmic reticulum protein)
- CHP2 (calcineurin like EF-hand protein 2)
- CIB1 (calcium and integrin binding 1)
- DYRK2 (dual specificity tyrosine phosphorylation regulated kinase 2)
- FHL2 (four and a half LIM domains 2)
- GSK3B (glycogen synthase kinase 3 beta)
- HOMER3 (homer scaffold protein 3)
- LMCD1 (LIM and cysteine rich domains 1)
- MYOZ2 (myozenin 2)
- PRNP (prion protein)
- PTBP1 (polypyrimidine tract binding protein 1)
- SLC9A1 (solute carrier family 9 member A1)
- SPPL3 (signal peptide peptidase like 3)
